# COLO-679

Organism: Homo sapiens
Source: Harmonizome dataset COSMIC Cell Line Gene CNV Profiles
Set type: cell line
Association: gene-cell line associations by copy number variation of gene across cell lines
Measurement: copy number variation by microarray

High copy number (6):
BCL2L13, ATP6V1E1, MIR3198-1, CECR2, BID, SLC25A18
